short insular gyri, left
Homo sapiens, Harmonizome dataset Allen Brain Atlas Adult Human Brain Tissue Gene Expression Profiles

Set type: tissue
Association: gene-tissue associations by differential expression of gene across tissues
Measurement: gene expression by microarray

High expression (89):
LYZL4, NTNG2, KRT1, DCSTAMP, BHMT, LOC389332, ANXA1, GNMT, KLK5, UCMA, LINC01140, GYPB, HHIPL2, ARHGEF28, LAIR2, OSR1, PRPH2, CCN4, PLA2G4A, GNB4, CDKN2D, RS1, ACSM3, ETF1, CMTM1,
PSORS1C1, CES5A, GYPE, PSMG3-AS1, CCN2, C8G, TMED9, GPNMB, ZNF497, GAS2L3, WNT16, GPR160, SLC26A4-AS1, BRMS1L, TSPOAP1, NDUFC2, ABCG5, ADGRB3, CD5, NPHS1, ARMC10, CCL28, AHR, CD52, ENOX1,
C5orf34, TIMM10, EARS2, PTPRF, WNT10B, LRP1B, GSG1, NAV3, SP8, ACTG1, SLC39A4, ATP5MC1P5, EXD1, SCARA5, FLRT1, MAPT, PLCH1, SLC25A26, OAZ1, TUBB2A, TRIML2, ADAMTS3, SLC26A4, TECPR2, TDO2,
LINC00937, TMEM39B, KRAS, IQCF3, YARS2, OLFML2B, SNCA, SEMA4A, GSTO2, CGREF1, UBE2Z, NOL9, AKAP8, TWIST2

Low expression (457):
MAMSTR, FERMT3, MCHR2-AS1, GLIS2, CBLC, TAS2R50, SIX5, C1orf210, VPREB1, SLC1A5, HSBP1L1, DCST2, ZNF16, SSTR4, ANO8, LINC01144, PLA2G2D, ZNF491, FREY1, APOL5, NR0B2, GGT1, TMIGD2, POU4F1, ESR1,
TTTY13, F2RL3, CCDC69, XPNPEP2, TRIOBP, SCN4A, SOX18, CCT8L2, FKBP4, ERN2, GUCA2A, ADIG, CACNG5, SBK2, HTR3C, ADGRD2, LOC401176, LIN9, WDTC1, MYBL2, TNK1, PRSS56, KBTBD13, GPR157, TAS2R1,
IZUMO1R, SP6, TMEM174, FAM201B, CIMAP1B, GGT3P, VESTAR, CISH, LY6G5C, OR6M1, DKKL1, CACTIN, LRIT1, HAMP, WFDC8, TP73, CFAP97D1, ASB10, CYP26C1, LHX9, UMOD, KRT38, C8orf74, TMEM255B, C19orf44,
ETV3, PTGER2, KRTAP12-4, ESPN, CYP4A11, OR6W1P, RIPPLY3, FGFR4, NRROS, H1-0, KRTAP13-1, FAM74A1, NUDT5, ALX1, RAG1, CIMAP2, LPIN3, SERINC4, OR10Q1, OR11H12, FLJ36848, FGFBP1, APOBEC3D, TNFRSF18, SDR39U1,
ZNF157, RNASE4, LRRC49, C6orf132, ACTL7A, MUC3A, C16orf78, KLHDC7A, RIPOR3, GKN1, DND1P2, THOC6, TBATA, PRSS22, CREBRF, LCK, FRAT2, BHLHA15, CNFN, IL12RB1, AOC1, ZNF296, MXD3, TAT, C11orf21,
C20orf144, ZNF570, TRAPPC14, LINC00615, IGFALS, PARP10, GZMB, POLR2J2, SPI1, BARHL2, GH1, FUT7, FZD10-AS1, HMX2, MUSK, LTB4R2, DUXA, GPHB5, GIPC3, GPR31, LCN6, SPOUT1, CDR1, PRF1, IPO4,
CLDN3, ZDHHC1, C4orf33, ANKLE1, ACTRT2, ST14, CD70, MMP11, PCDHGA7, KCNQ4, LINC01565, UPK3B, GALNT12, MYOG, NDOR1, CLDN19, RUNX3, ZNF746, OR3A1, ZSWIM8, OR4K1, TSGA13, ATG4A, ZNF252P-AS1, ADAMTSL5,
SUPT20H, HOXA5, LMOD2, RPL3L, RSPH6A, AJM1, LOC284412, DGKQ, LOC441528, INHBC, PLAUR, KLHDC7B, IGHG2, GGTLC2, UGGT1, MIP, C5orf46, C16orf86, MBD3L3, IGFLR1, DCXR, IL17RE, TERT, PITX2, NPC1L1,
TAAR2, MROH6, JAK1, PGK2, ARVP6125, NAPSA, USP41P, GDF2, ADAMTSL4, TLX1NB, CRB3, NRTN, PRSS21, SLC23A3, SCARF1, SPOCD1, MAB21L3, POLM, SYT2, REEP4, TROAP, LRRC45, ZBTB12, DUOXA1, RCC1,
FAM180A, HSPB9, COL6A6, NDUFS4, KRT3, LOC100129434, PRICKLE3, WDR75, ABCA4, IRX5, ASIC3, LINC02875, PAX7, NCCRP1, MYBPC3, ENPP7, MIMS2, GAB4, ADAMTS7P3, AMIGO3, TMEM239, DOK3, SMAGP, USP17L25, CDK15,
LENG9, NTMT2, ZNF672, KLK15, SLC34A2, LY6S-AS1, SNHG1, KRT71, ADAM15, ZSWIM4, METTL18, CPA5, IGF2-AS, NLRC3, ASB16, MARCHF10, NYX, POM121C, SCGB1C1, WT1-AS, KISS1, KCNG4, ASMTL-AS1, EMILIN3, FGF21,
CASP8, CLEC10A, LOC400553, SOX15, C20orf141, CASP16P, EPHX3, LOXHD1, C6orf47, EFNA2, UFSP1, CLCN1, MIB2, RPP25L, CLRN2, DBX1, KIR3DL1, LOC100132977, DEFB135, LILRB5, HNF1B, CLDN9, LINC01126, F7, ZNF703,
TRABD, XYLT2, ZNF688, PRSS45P, ALPP, WAS, PFN1P2, NOTUM, SLC46A1, XRCC3, TMPRSS3, SASH3, ZNF805, SLC6A3, DEFB132, GALNT5, TRPM5, GHRHR, SLC67A2, PGBDF, CDA, POM121L4P, CHMP4C, PCSK9, LINC00304,
POM121L12, ARHGEF5, OPN1MW, HDHD5-AS1, PRR21, ESF1, IFNLR1, MNX1-AS1, PNP, UGT2B15, HSPB2, LEPROTL1, COL6A5, POLR1HASP, SCTR, KRT6C, LCE1F, KRTAP19-7, IAPP, LCE3B, LOC100128843, TSPAN10, LRP1, TNNI1, GZMM,
GML, ZACN, CSF1, TLN1, EOLA1-DT, IFNA16, OR1E1, TAP2, TYSND1, RNF151, CIMAP1A, MIRLET7BHG, GDF7, ZNF75A, MAML3, GPR3, ACTBL2, MPIG6B, NKX6-3, GPHRB, ZNF814, HFE, WDR81, HDGF, ANKRD33,
CXCR1, CEL, MAGEA5P, CALML5, FITM1, NAPSB, SCT, CD2, DEFB4A, LINC02076, LRRC10, SLC17A3, GNRH2, TBCEL, TCF23, NFATC1, C2CD4A, GATA1, KRT85, LMNTD2, ESRP2, FAM167A-AS1, TFR2, IBA57, KRTAP12-3,
FGF3, FAM131C, FCER2, C1QBP, ZNF333, DCD, LMAN1L, CCDC166, CLEC4M, PRSS53, PTPN6, IL17RA, PIK3R5, LIM2, ZCCHC10, OR4X2, MMP7, E2F2, PRODH2, SNX20, DPRX, CEP85L, TAS2R19, HCAR3, STK26,
MIR205HG, SLC35G1, OR14C36, ZNHIT2, KRT9, CACFD1, TAS1R1, KRTAP10-7, CTF1, MIER3, OR4C12, SLC25A47, SLC36A3, CRLF2, IRX1, SPRR2E, SPRR1A, FBXL8, PLD4, HSPB7, ATOSB, NPBWR2, SUN5, LITATS1, CDSN,
RPRD2, MTG1, DNAAF8, KCNK17, LINC01588, SLC67A1-AS, BIN3-IT1
